Organism: Homo sapiens
Source: miEAA, miRTarBase mature

microRNAs (4):
hsa-miR-215-5p, hsa-miR-192-5p, hsa-miR-375-3p, hsa-miR-16-5p

microRNA set: CHPT1
